Organism: Homo sapiens
Source: ChEA3 tissue library, adipose
Content: genes co-expressed with the factor in samples of this tissue

Co-expressed genes (300):
GCM2, PHB1P6, RP11-214J9.1, UBQLN3, CDY4P, RP11-454F8.2, SULT1C5P, NECTIN4-AS1, DDX3P1, SERPINA10, OR51M1, RP11-443B9.1, RP1-59B16.1, RP11-365D9.1, PPP1R26P1, RP11-211A18.1, OR4V1P, METTL25, YBX1P3, RP11-15J10.8, CCDC169, RP11-144O23.22, SNRPGP4, RPL7L1P9, CTC-507E2.2,
ALMS1, RP1-95L4.2, TAS2R18P, RP11-12A20.6, RP11-241J12.1, ERVW-1, RP4-800M22.2, CDR1, FBXO15, MTCYBP32, KMT2C, RP11-183E9.2, ANKRD36C, AC159540.14, SERBP1P6, MKRN5P, IGKV1OR-2, PKNOX2, RP11-344G13.2, KIAA0825, RPL7L1P10, AC008072.1, SF3A3P1, RALGAPA1P1, OR51B2,
NOTCH2NLA, PDCL3P1, ZNF91, ZNF471, RREB1, HSPE1P11, GVQW1, PTTG3P, TTN, NPM1P36, RP11-88E18.1, UGT1A1, RP11-139K1.2, MTCO2P19, IGFL4, NDUFB4P9, ADGB, RP11-386I23.1, CD300LD, CFAP53P1, BDP1P, ELOA3DP, ARID1B, LPP, RBM17P2,
NDUFB4P2, ADAM32, RP11-107C16.2, TIGD1, MYCBP2, SHPRH, EFCAB5, TULP4, NFIA, RP11-646I6.3, POTEC, LHFPL5, SZT2, ZBTB37, ILF2P1, SCART1, SMG1P1, SLC2A3P2, SMG1P5, ANKRD36B, RP11-536C10.3, OR7E2P, POU5F2, AC104058.1, RP11-641C17.3,
TPH2, AL590762.10, MPV17L, AC006994.1, ESR2, GPR52, TLN2, ACSM2A, DDX18P5, CCND2, SLC22A25, MTND5P26, DDHD1, RP11-40B20.1, HECTD4, SYNE3, SPATA31G1, MTCO3P19, KATNBL1P4, PRB3, ZFHX4, RP11-90P5.1, ADAM20, PTPRS, XRCC2,
TRAPPC3L, CPLANE1, ZNF407, CCSER1, MBD5, NBEAL1, HERC1, B4GALNT2, CPN2, EFCAB6, ANKRD36, AC003080.4, ZBTB16, AC091492.2, KANSL1, PPIAP10, SIGLEC8, CEP295NL, RP11-1174L13.2, KIF1B, CNOT4, MTATP6P23, AK3P5, CTCFL, ADRA1A,
POGLUT2P1, VPS13D, MAK, RP11-530N7.2, SPATA6L, IQCF3, ASH1L, SNX18P5, SPDYE8, PCDHGB8P, LOC100421166, NOPCHAP1, FAM106A, CREBBP, RP11-9J18.1, RP11-829H16.5, EPPIN, CHP2, TCAF2, CCDC30, FTH1P24, UTRN, FCRL5, IGKV3OR2-5, PCDHB13,
DIP2C-AS1, RP11-18M17.1, BNIP3P38, IL5, RPL36AP33, RP11-641C17.4, GLRA1, TBL1Y, PCDH9, RPL31P20, AC007256.5, ANKRD30BL, EIF1P1, SRMP2, ABCA6, DDX18P1, PSG8, RP11-24B13.2, SMG1, TSPYL6, TET1, USF3, MTRFR, NDUFB5P2, ATP1B1P1,
RP11-139E19.2, CSMD3, HLA-DPB2, BCAS3, LTV1P1, EYS, TTC34, NPY6RP, TPT1P5, AP000769.1, YES1P1, RPL27P12, ARL17B, TEX35, NANOGP5, RP11-188C12.2, RP11-753G20.2, RP11-666F17.2, AC004980.9, CHD9, CEACAMP5, MCM9, RUNX1T1, SMAD2, RP11-793H13.12,
AKAP9, BLTP1, RP11-124L9.2, CARINH, C4orf17, CYCSP40, CTD-2313N18.8, HELZ, INSYN2A, CBX5, PRH2, ZNF236, SMG1P3, BAZ2B, HERC2, PRDX3P4, PCNT, NFX1, PGBD2, CSTPP1, SRD5A1, RP11-274B21.1, CDHR5, AC010904.1, ATF7IP,
RNGTTP1, CCDC144BP, RP11-1281K21.9, RP1-76C18.1, HMGB3P9, CHRM5, NRDE2, BRD10, SPDYE16, RP11-680L20.1, PCDHB19P, BDP1, ANKRD20A19P, CCDC122, CEACAMP10, RP11-430H12.2, RARRES2P5, ZNF264, RP1-161N10.1, RP11-335E14.1, OR51B3P, AC090094.1, AAK1, APLF, RP11-619A10.1,
RPL12P20, C4BPB, CTD-2554C21.2, INO80C, TET2, CTC-559E9.9, SYNE2, GALR1, AL354822.1, MOS, GAPDHP42, PHC3, RP11-455G16.1, RP11-651K21.1, RDH16, AKR1B15, AL365202.1, KNOP1P2, HSPD1P11, OR2W5, CYP46A1, HTR1DP1, NFIB, ZNF493, EP300

Transcription factor: SIX6 (SIX homeobox 6)
